Organism: Canis lupus familiaris
Source: Gene Ontology annotations
Aspect: cellular component
Evidence codes: IBA biological aspect of ancestor; IEA electronic annotation

Genes annotated directly (3):
- PLEKHA7 (pleckstrin homology domain containing A7): is active in, IBA | located in, IEA
- NECTIN2 (nectin cell adhesion molecule 2): located in, IEA
- CAMSAP3 (calmodulin regulated spectrin associated protein family member 3): located in, IEA

GO term: zonula adherens
A cell-cell adherens junction which forms a continuous belt near the apex of epithelial cells.
Identifier: GO:0005915
Synonyms: adhesion belt; belt desmosome; intermediate junction; zonula adhaerens
Parent terms: is a adherens junction; part of apical junction complex
